cell redox homeostasis
Dictyostelium discoideum, Gene Ontology annotations

Any process that maintains the redox environment of a cell or compartment within a cell.

Identifier: GO:0045454
Parent terms: is a cellular homeostasis
Aspect: biological process
Evidence codes: IBA biological aspect of ancestor; IDA direct assay; IEA electronic annotation; IMP mutant phenotype; ISS sequence or structural similarity

Genes annotated directly (3):
- grxA (hypothetical protein): acts upstream of or within, IMP PMID:16678813
- gsr (glutathione reductase): acts upstream of or within, IMP PMID:16678813 | involved in, IEA; IBA
- trrA (thioredoxin reductase): acts upstream of or within, ISS PMID:16899077 | involved in, IDA PMID:16899077; IBA

Genes annotated directly: involved in, IEA (7):
DDB_G0293378, DDB_G0274887, DDB_G0271700, DDB_G0276057, DDB_G0280773, DDB_G0267952, DDB_G0295811

Genes annotated directly: involved in, IBA; IEA (13):
- DDB_G0268192 (AhpC/TSA family protein)
- DDB_G0269256 (AhpC/TSA family protein)
- DDB_G0269260 (AhpC/TSA family protein)
- DDB_G0269270 (AhpC/TSA family protein)
- DDB_G0269392 (AhpC/TSA family protein)
- DDB_G0272280 (AhpC/TSA family protein)
- DDB_G0275755 (AhpC/TSA family protein)
- DDB_G0279949 (AhpC/TSA family protein)
- DDB_G0279951 (AhpC/TSA family protein)
- DDB_G0279973 (AhpC/TSA family protein)
- DDB_G0284939 (thioredoxin domain-containing protein)
- DDB_G0285273 (AhpC/TSA family protein)
- prdx5 (hypothetical protein)

Genes annotated directly: involved in, IBA (5):
DDB_G0282517, DDB_G0291366, prdx4, trxC, trxD
